GO term: early endosome to Golgi transport
Species: Mus musculus
Database: Gene Ontology annotations
Description: The directed movement of substances from early endosomes to the Golgi.
Identifier: GO:0034498
Synonyms: PGE to Golgi transport; post-Golgi endosome to Golgi transport
Parent terms: is a retrograde transport, endosome to Golgi; is a Golgi vesicle transport
Aspect: biological process
Evidence codes: IBA biological aspect of ancestor; IEA electronic annotation; ISO sequence orthology; ISS sequence or structural similarity

Genes annotated directly (5):
- Arl8b (ADP-ribosylation factor-like 8B): acts upstream of or within, ISO | involved in, IEA; ISO
- Bltp3b (bridge-like lipid transfer protein family member 3B): involved in, ISS; IEA; ISO
- Rufy1 (RUN and FYVE domain containing 1): acts upstream of or within, ISO | involved in, IEA; ISO
- Snx1 (sorting nexin 1): involved in, ISO
- Snx8 (sorting nexin 8): involved in, ISS; IBA; ISO

Genes annotated directly: involved in, IEA; ISO (5):
- Rbsn (rabenosyn, RAB effector)
- Rab14 (RAB14, member RAS oncogene family)
- Ehd3 (EH-domain containing 3)
- Rab4b (RAB4B, member RAS oncogene family)
- Stx5a (syntaxin 5A)

Genes annotated directly: involved in, IBA (4):
- Trappc9 (trafficking protein particle complex 9)
- Trappc10 (trafficking protein particle complex 10)
- Trappc2l (trafficking protein particle complex 2L)
- Trappc2 (trafficking protein particle complex 2)
